# response to insulin

Organism: Sus scrofa
Source: Gene Ontology annotations
Aspect: biological process
Evidence codes: IBA biological aspect of ancestor; IEA electronic annotation; ISS sequence or structural similarity

Any process that results in a change in state or activity of a cell or an organism (in terms of movement, secretion, enzyme production, gene expression, etc.) as a result of an insulin stimulus. Insulin is a polypeptide hormone produced by the islets of Langerhans of the pancreas in mammals, and by the homologous organs of other organisms.

Genes annotated directly (2):
- RETN (resistin): involved in, IBA
- SLC2A1 (solute carrier family 2 member 1): involved in, IBA

Genes annotated directly: involved in, IEA (14):
KCNQ1 TSC1 IRS1 PCK1 CRY1 CRY2 OGT MEAK7 ZBTB7B INPP5K CITED1 SESN3 EGR1 GHRHR

Genes annotated directly: involved in, ISS (4):
IGFBP2, LEP, CELA2, IGFBP3

Further genes annotated to more specific terms (71):
C2CD5, RARRES2, AKT2, SLC25A33, PCSK9, PLA2G1B, INSRR, PRKCI, PDPK1, GRB14, PRKCZ, PKLR, TRARG1, GSK3A, DENND4C, PIK3R2, FOXO4, BGLAP, INHBB, MAPKAP1, INSIG1, PDK4, FOXC2, PIK3R3, SOCS7,
KAT2B, DNAI1, PRKDC, PPARG, SYAP1, SLC2A4, SLC27A4, PDK2, CPEB2, LPIN2, RPS6KB1, INSR, IRS3, PKM, LPIN3, AKT3, RAF1, GPLD1, FOXO1, ENPP1, FER, ZDHHC7, MAPK3, RB1, BCAR3,
PARP1, STXBP4, SLC27A1, SOS2, IRS2, CAV2, PIK3R1, APC, MTOR, INSIG2, MTCL2, HDAC9, DPEP1, OTOP1, IRS4, CAPN10, GOT1, GRB10, TBC1D4, POU4F2, INS

Identifier: GO:0032868
Synonyms: response to insulin stimulus
Parent terms: is a response to peptide hormone
Child terms with annotated genes: cellular response to insulin stimulus (73)
